# androgen receptor signaling pathway

Organism: Macaca mulatta
Source: Gene Ontology annotations
Aspect: biological process
Evidence codes: IBA biological aspect of ancestor; IEA electronic annotation; IMP mutant phenotype; ISS sequence or structural similarity

A nuclear receptor-mediated signaling pathway initiated by an androgen binding to an intracellular receptor of the nuclear receptor protein family, and ending with regulation of a downstream cellular process, e.g. transcription.

Genes annotated directly (6):
- AR (androgen receptor): involved in, IBA; IEA; ISS
- C1H1orf116 (chromosome 1 C1orf116 homolog): involved in, IBA; IEA
- CST11 (cystatin 11): involved in, IMP (occurs in caput epididymis) PMID:12072414
- LOC722315 (mammaglobin-B): involved in, IBA; IEA
- NKX3-1 (NK3 homeobox 1): involved in, IEA; ISS
- RWDD1 (RWD domain containing 1): involved in, IEA; IBA

Genes annotated directly: involved in, IEA (9):
ZMIZ1 RHOXF1 DDX5 TMF1 ZDHHC7 KDM4C KDM3A DDX17 PARK7

Identifier: GO:0030521
Synonyms: androgen receptor signalling pathway; nuclear-receptor-mediated androgen receptor signaling pathway
Parent terms: is a nuclear receptor-mediated steroid hormone signaling pathway
